extrinsic cardiomyopathy
Rattus norvegicus, Alliance of Genome Resources disease annotations

A cardiomyopathy that is characterized by the pathology occurring outside of the myocardium.

Identifier: DOID:3978
Parent terms: is a cardiomyopathy
Child terms with annotated genes: alcoholic cardiomyopathy (6); myocarditis (59)
Evidence codes: IEA electronic annotation

Associated genes (2):
- Ccn1 (cellular communication network factor 1): marker via orthology, IEA based on CCN1 (Hsa)
- Pfkfb3 (6-phosphofructo-2-kinase/fructose-2,6-biphosphatase 3): implicated via orthology, IEA based on Pfkfb3 (Mmu)

Further genes annotated to more specific terms (64):
- Ace (angiotensin I converting enzyme)
- Adam17 (ADAM metallopeptidase domain 17)
- Adrb2 (adrenoceptor beta 2)
- Ager (advanced glycosylation end product-specific receptor)
- Casp3 (caspase 3)
- Cav1 (caveolin 1)
- Cav2 (caveolin 2)
- Ccl12 (C-C motif chemokine ligand 12)
- Ccl2 (C-C motif chemokine ligand 2)
- Cd28 (Cd28 molecule)
- Cd40 (CD40 molecule)
- Cd40lg (CD40 ligand)
- Cd55 (CD55 molecule (Cromer blood group))
- Ctla4 (cytotoxic T-lymphocyte-associated protein 4)
- Cx3cl1 (C-X3-C motif chemokine ligand 1)
- Cxcl10 (C-X-C motif chemokine ligand 10)
- Cxcr3 (C-X-C motif chemokine receptor 3)
- Cyp11b2 (cytochrome P450, family 11, subfamily b, polypeptide 2)
- Egfr (epidermal growth factor receptor)
- Fgl2 (fibrinogen-like 2)
- Foxp3 (forkhead box P3)
- Gja1 (gap junction protein, alpha 1)
- Grk2 (G protein-coupled receptor kinase 2)
- Gsn (gelsolin)
- Hamp (hepcidin antimicrobial peptide)
- Hmgb1 (high mobility group box 1)
- Hspa5 (heat shock protein family A (Hsp70) member 5)
- Icam1 (intercellular adhesion molecule 1)
- Icos (inducible T-cell co-stimulator)
- Il10 (interleukin 10)
- Il13 (interleukin 13)
- Il17a (interleukin 17A)
- Il22 (interleukin 22)
- Il6 (interleukin 6)
- Itgb2 (integrin subunit beta 2)
- Kcna5 (potassium voltage-gated channel subfamily A member 5)
- Lcn2 (lipocalin 2)
- Mif (macrophage migration inhibitory factor)
- Mir146b (microRNA 146b)
- Myh6 (myosin heavy chain 6)
- Nos1 (nitric oxide synthase 1)
- Ppa1 (inorganic pyrophosphatase 1)
- Pparg (peroxisome proliferator-activated receptor gamma)
- Ptger4 (prostaglandin E receptor 4)
- Reg3b (regenerating family member 3 beta)
- Rorc (RAR-related orphan receptor C)
- Rps6 (ribosomal protein S6)
- RT1-B (RT1 class II, locus B)
- RT1-Bb (RT1 class II, locus Bb)
- Rxra (retinoid X receptor alpha)
- S100a8 (S100 calcium binding protein A8)
- S100a9 (S100 calcium binding protein A9)
- Sele (selectin E)
- Sirt1 (sirtuin 1)
- Slc25a4 (solute carrier family 25 member 4)
- Smad3 (SMAD family member 3)
- Spp1 (secreted phosphoprotein 1)
- Stat6 (signal transducer and activator of transcription 6)
- Tnfrsf11a (TNF receptor superfamily member 11A)
- Tnfrsf11b (TNF receptor superfamily member 11B)
- Tnfsf11 (TNF superfamily member 11)
- Tnxb (tenascin XB)
- Txn1 (thioredoxin 1)
- Vcam1 (vascular cell adhesion molecule 1)
